Disease: hepatitis A
Species: Rattus norvegicus
Database: Alliance of Genome Resources disease annotations
Description: A viral hepatitis that results in inflammation located in liver, has material basis in Hepatitis A virus (Hepatovirus ahepa), which is transmitted by ingestion of contaminated food or water, or transmitted by direct contact with an infected person. The infection has symptom fever, has symptom fatigue, has symptom loss of appetite, has symptom nausea, has symptom vomiting, has symptom abdominal pain, has symptom clay-colored bowel movements, has symptom joint pain, and has symptom jaundice.
Identifier: DOID:12549
Synonyms: infectious hepatitis; viral hepatitis A; viral hepatitis, type A
Parent terms: is a Enterovirus Infections; is a Human Viral Hepatitis
Evidence codes: IEA electronic annotation

Associated genes (5):
- Ace (angiotensin I converting enzyme): implicated via orthology, IEA based on ACE (Hsa)
- Ctla4 (cytotoxic T-lymphocyte-associated protein 4): marker via orthology, IEA based on CTLA4 (Hsa)
- Pdcd1 (programmed cell death 1): marker via orthology, IEA based on PDCD1 (Hsa)
- Tnf (tumor necrosis factor): marker via orthology, IEA based on TNF (Hsa)
- Xrcc1 (X-ray repair cross complementing 1): implicated via orthology, IEA based on XRCC1 (Hsa)
